# vein

Organism: Homo sapiens
Source: Harmonizome dataset Phosphosite Textmining Biological Term Annotations
Set type: biological term
Association: protein-biological term associations by occurrence of biological term in abstracts of publications describing phosphosite on protein
Measurement: association by text-mining

Any of the tubular branching vessels that carry blood from the capillaries toward the heart. (BRENDA Tissue and Enzyme Source Ontology, BTO_0000234)

Genes (78):
EGFR, PTEN, PXN, RPS6KA5, H3-3A, PAK1, PRKAA1, VASP, FYN, NRP1, IRS1, CTNNB1, LRATD1, MAP3K5, KDR, ACE, AKT2, AKT1, MAPK3, MAPK14, STAT3, PKN1, FOXO1, MYLK, SELP,
PRL, BRAF, TPM1, EZR, PAK3, MAPK1, PRKCZ, ENG, CDH5, MAF, ACACA, HSPB1, ANXA2, PDHA1, GSK3A, ID1, FLT1, SRC, PTK2, F3, LIMK2, NOS3, CDKN1A, STK11, RPS6KA1,
CAMK2A, RB1, PLCB3, CTTN, CAV1, APP, PPP1R14A, PTK2B, PLCG1, RPS6KA3, FLT4, RPS6KB1, PRKCB, MARCKS, PPP1R12A, MMP14, PRKD1, MYL9, G3BP1, INSR, RELA, STAT1, MYL12B, GSK3B, RAF1,
AMOTL2, PKN2, PECAM1
